epithelial tube morphogenesis
Homo sapiens, Harmonizome dataset GO Biological Process Annotations 2023

The process in which the anatomical structures of a tube are generated and organized from an epithelium. Epithelial tubes transport gases, liquids and cells from one site to another and form the basic structure of many organs and tissues, with tube shape and organization varying from the single-celled excretory organ in Caenorhabditis elegans to the branching trees of the mammalian kidney and insect tracheal system. (Gene Ontology, GO_0060562)

Link: http://amigo.geneontology.org/amigo/term/GO_0060562
Set type: biological process
Association: gene-biological process associations from curated gene annotations
Measurement: association by literature curation

Genes (34):
ACVR1, ACVRL1, BMP4, CCM2, COL4A1, CSF1R, CSNK2B, CTNNB1, FGF10, GATA3, GLI2, HES1, LHX1, MEF2C, MEGF8, MESP1, MET, MTSS1, NKX3-1, PAK1, PKD1, PKD2, PKHD1, PODXL, PRKD2,
PRKX, RASIP1, RHOB, RYR2, SCRIB, SHH, SLIT2, SOX17, TBX20
